GO term: manchette
Species: Xenopus tropicalis
Database: Gene Ontology annotations
Description: A tubular array of microtubules that extends from the perinuclear ring surrounding the spermatid nucleus to the flagellar axoneme. The manchette may also contain F-actin filaments.
Identifier: GO:0002177
Parent terms: is a cellular anatomical structure; part of microtubule cytoskeleton
Aspect: cellular component
Evidence codes: IBA biological aspect of ancestor

Genes annotated directly (1):
- spef2 (sperm flagellar 2): is active in, IBA
